Cell type: Hematopoietic cells, Colon
Species: Mus musculus
Database: singleCellBase
Subtypes: Lin- Sca1- c-Kit+ Integrin beta7+; Lin- Sca1- c-Kit+ CD34- CD16/32-; Lin- Sca1- c-Kit+ CD34+ CD16/32- CD115lo; Lin- Sca1- c-Kit+ CD34+ CD16/32- Flt3+ CD115hi; Lin- Sca1- c-Kit+ CD34+ CD16/32hi Ly6C-CD115lo; Lin- Sca1- c-Kit+ CD34+ CD16/32hi Ly6C+CD115lo; Lin- Sca1- c-Kit+ CD34+ CD16/32hi Ly6C+-CD115
Papers: Structural Remodeling of the Human Colonic Mesenchyme in Inflammatory Bowel Disease | Trichinella spiralis-induced mastocytosis and erythropoiesis are simultaneously supported by a bipotent mast cell/erythrocyte precursor cell
Tissue: Colon

Markers, PMID 30270042 (2):
Cd52, Ptprc

Markers, PMID 32421753 (1):
NA

Markers, PMID 32421753 (1):
NA

Markers, PMID 32421753 (1):
- NA

Markers, PMID 32421753 (1):
NA

Markers, PMID 32421753 (1):
NA

Markers, PMID 32421753 (1):
- NA

Markers, PMID 32421753 (1):
NA

Markers, PMID 32421753 (1):
- NA

Markers, PMID 32421753 (1):
NA
